mutlalpha complex
Homo sapiens, Harmonizome dataset COMPARTMENTS Text-mining Protein Localization Evidence Scores

A heterodimer involved in the recognition of base-base and small insertion/deletion mismatches. In human the complex consists of two subunits, MLH1 and PMS2. (Gene Ontology, GO_0032389)

Set type: cellular component
Association: protein-cellular component associations from automated text-mining of biomedical literature
Measurement: association by text-mining

Genes (43):
PMS2, MLH1, MSH2, MSH6, MLH3, PMS1, EXO1, DTX2, CCDC26, GH2, TLE6, PHLDB1, PCNA, NUDT1, RFC3, RFC5, RFC4, RFC1, GH1, RFC2, CHEK1, NOTO, CDKN2B, NRAS, BRIP1,
POLH, MSH3, MUTYH, CLSPN, HUS1, BRCA1, REV3L, RAD17, BRCA2, RUNX3, KRAS, RAD9A, HMGB1, TOPBP1, ERCC4, TSC1, HRAS, CFH
